Organism: Homo sapiens
Source: ChEA3 tissue library, ovary
Content: genes co-expressed with the factor in samples of this tissue

Co-expressed genes (300):
CCDC102A STRN4 SH3GL1 TAB1 FBXW4P1 RPH3AL SLC7A5P2 DUS3L PCDHA14 AC017081.2 AC005077.7 PCIF1 CH17-184J24.1 PCDHGB1 CNNM3 IKBKG OMP TBKBP1 POMC ZBTB17 ZFYVE28 ENO3 NPEPL1 NLRX1 DNPH1
GS1-542M4.3 LTB4R2 RP5-979D14.1 KIF7 MAGEA13P NT5DC2 CCDC9 FO538757.1 MLST8 SLC12A9 SLC13A4 RP11-259P15.3 FAM174C SDC4P MIB2 RP11-576N17.3 LRWD1 RPL21P75 GRK6 KATNB1 TOLLIP TEDC1 RP11-690I21.1 DNM1P28 RP11-297K7.1
RP11-81A1.3 LLGL1 RCC2P3 HRAS FEZF1 TSHZ1 PTDSS2 RP3-342P20.2 GAPDHP53 RP11-60C6.8 CEP131 ANKRD53 GPR137 MRGPRD RP11-112J1.3 RP11-615J4.4 DCAF15 ODAD3 NELFB ROM1 MEX3B TKFC PAF1 VPS37C MAN2A2
GTF3C5 RP11-748L13.2 AC114812.9 TCF3 CCER2 TMEM259 AC107983.4 XYLB ATP13A1 USF2 NACAP8 SLC25A42 SYT2 BRAT1 XAB2 MAP1LC3P RELL2 RP11-7D5.2 AGAP6 PRR30 E4F1 RPS24P13 RPSAP61 TECPR1 ZDHHC18
ABHD8 IK CACTIN NDUFV1 HSPA12B AC125238.2 AC083862.6 CNN2P6 EVPLL SCB-64M4.1 FBXO44 BTBD2 PCDHA12 RP4-666O22.3 BCKDK POM121B TOP1MT RP11-400G3.5 GPSM3 TELO2 GTF2F1 PIDD1 TCEA2 ADGRE5 TAF1C
SLC39A7 ADRM1 MTATP6P2 GALNS RNH1 PEX11G SART1 COMT DOCK6 MLLT1 RP11-196G11.1 GPR25 DNAH1 QTRT1 DDX11L2 PHRF1 AC015849.14 RXRA ARFGAP1 SCO2 PRELID1 CSK MOB2 RP11-204K16.1 FTH1P12
THOP1 ROBO4 AMDHD2 EPB41L3 EVI5L KLHL17 MED16 UBALD1 KLC2 KRABD3 NDUFB4P12 CYP4A22 MDC1 POLD1 PNPLA6 DMBX1 AC012513.4 AKT1 ABCD1 NTHL1 SUMO2P4 IKZF4 MAPK8IP3 LONP1 RP11-88L20.1
CPLANE2 RP1-313L4.4 TUBB3P1 KIAA2013 TEDC2 SLC4A2 MCM3AP AC002398.9 SDF4 RP11-215G15.4 ZNF593 RP11-302B13.1 TNRC18 OR7M1P CCNQ NEURL4 RP11-350E12.5 RP11-170M17.2 NAA60 IRAK1 RP11-804M7.1 GRK2 CHID1 RP11-20O24.4 PCDHB18P
BANP RABL6 CYP2W1 RUSF1 CORO1B NELFE REXO1 ACTL10 CELF6 HDAC10 RP11-57C19.6 OR6K1P RPS17P5 LLFOS-48D6.2 TNK2 FUS FBXL15 FAM86LP CTB-50L17.10 CTC-512J14.5 RP11-52B19.1 RP11-483K5.2 AC009302.2 MPND TRAF2
OLA1P1 PRR7 RPS3AP15 RPS4XP9 RP11-73B8.2 AC108479.2 RP11-216N21.2 TIMM8AP1 AIP IGHMBP2 B4GALNT4 ALKBH4 EEF1GP5 FBXL14 CHCHD3P1 RPTOR RP11-432M8.12 ACP4 PAM16 THAP11 SDF2L1 PEX10 DMAC2 BRD7P5 PRKCZ
DUX4L46 CLASRP TPM3P1 NADK FUNDC2P2 MED26 RP11-421N8.1 ZNF282 WDR24 ENGASE CTA-331F8.1 RNF126 TPMTP1 UCK1 TBXA2R TBL3 ZSCAN25 TRABD RPL29P22 GATD3 CAPN10 AQP11 ZNF319 FBXW5 MXD4
KRT8P19 LGALS12 SCAMP4 RPS6KL1 NHERF2 ATP13A2 CCDC71 DGKZ PRSS53 UNKL INTS1 ACADS NPRL3 DNAAF5 LRPAP1 ANAPC2 MTX1LP RP11-321E2.6 SLC25A10 CIZ1 FTH1P7 FTH1P21 OLIG2 NPM1P31 BX842568.1

Transcription factor: ZNF653 (zinc finger protein 653)
